# ZNF639 (zinc finger protein 639)

Organism: Homo sapiens
Source: ChEA3 tissue library, colon
Content: genes co-expressed with the factor in samples of this tissue

Co-expressed genes (300):
TRUB2, DFFA, NOL9, ZNF620, ESCO2, DDX19A, XPNPEP3, TTL, SKA1, ZBTB8A, MTPAP, ZNF8, PDE12, CHAF1B, RAD51D, RPP14, AGO3, TYRO3, RPGRIP1L, EXOSC6, MED17, DNTTIP2, GPALPP1, FEM1A, CCDC150,
QTRT2, ANKLE2, ZNF543, SCAI, CEP97, TMEM192, ZNF714, CEP78, ZNF850, LYRM4, THUMPD1, VIRMA, ZNF766, METTL8, TYW5, CFAP418, ACTR3B, ICA1L, RNF115, ATP6V0A2, PCNX4, RBM28, ZNF431, WDR31, RPL7L1,
TRIM72, USP33, ZNF426, RPS6KA5, ZNF713, CPSF2, HELB, ZNF621, RP11-307A17.2, DNAL1, CENPL, SCD5, STK3, BMPR1A, USP49, MTO1, LCA5L, FBXO22, DHODH, MLANA, ZBTB8B, NRDE2, ZC3H14, STKLD1, DDHD2,
SLC35E3, CEP76, PRXL2C, CA5A, XRCC2, TUBGCP4, TRIM73, RCN2, ZNF793, CFAP74, PNPT1, ALDH7A1, IRGQ, ZNF527, ZNF554, MMS22L, CFAP97D1, MYLK3, NUDCD2, ZNF562, SAG, ZNF26, P2RX5-TAX1BP3, ICE2, SBF2,
SLC9A7, ZNF283, LYRM7, PDP2, ZNF490, MCM8, METTL16, ZNF121, MOCS3, LRRC37A9P, ZNF584, FAM227A, RBSN, RP11-586D19.1, KIAA1328, EXOSC2, ZNF665, GVQW1, KCNJ14, LRRC57, NPFFR1, CYP3A43, ZNF616, ADAMTSL3, TMEM212,
WDPCP, RILPL1, RNFT2, KIAA1958, DNAJC18, FUT8, DBT, COA7, ZNF70, KCNJ6, NEDD4, ATXN3, ZNF765, CEP135, RP11-47I22.4, AC110926.4, TTC7B, ZNF738, RAB21, IMPG2, ZNF445, ASB3, CTD-2521M24.4, CSPG4P12, CRX,
POU5F1B, ZNF383, GRAMD4P3, ZNF382, STK33, PGBD4, KCNB1, GEMIN6, TMEM45A, CIMIP5, NAA25, TSPAN10, IFT81, CYB5R5, AACS, PSMD9, GOLGA6L22, RP11-124D2.7, ZNF347, DENND2C, FAM161A, ZNF37A, MAB21L3, ARIH1, ZNF670-ZNF695,
ASTN2, DSTYK, GABPB2, NME7, ZNF16, SHISA9, ZC3H8, KCNG4, CA5B, ZNF557, TRIM41, PUS7L, WTIP, SLC36A2, TMEM120B, FAM228B, TAF8, INTU, PTCD2, CCDC122, C5AR2, MED28, METTL21A, RP11-536C10.3, RP11-169L17.3,
ERCC4, PCDHGA6, TMEM68, ZNF506, CEP89, TRAPPC2, ZNF101, DHX57, ZNF788P, ZNF556, AC109486.1, HNRNPA1P54, AS3MT, ARL10, ACBD7, LCLAT1, TMEM145, CFAP92, RP4-701O16.5, SVOP, MORC4, INTS6, MIR9-1HG, KPNA5, LRRC49,
CA6, FBXO27, SLC25A30, CYP27C1, AC156455.2, RIPPLY3, DMC1, OLA1P3, KIAA2012, HOGA1, ZNF37BP, ZNF66, HDIP1, SFT2D2, AL023806.1, PIAS2, RP11-570L14.1, SLC4A5, ZNF430, CCDC125, ZNF674, NANOG, CYP1A2, HSPA4L, FAM153CP,
CEACAM22P, IGHVII-30-43, KAT7, CCP110, ZSCAN30, ZCCHC8, AC004813.1, ZNF891, ZNF667, KICS2, RP11-153I24.5, RPAP2, TMEM116, CFAP54, ZGRF1, STAC2, SSTR2, ODF2L, ZNF7, AC007040.11, PPIP5K2, GNAI3, CLN5, ZCCHC4, C15orf40,
TMEM182, AL354828.1, ABRAXAS1, FLG2, C2orf81, FAM241A, KYNU, DNAJC10, ADGRD2, DNAAF1, CACNG8, AF111168.1, GMEB1, AC073065.3, SMAD2, ZNF169, CTC-539A10.7, MIPOL1, FCF1, PKD1L2, MPV17L, SFXN2, SLC4A8, CDIN1, RP1L1
